Organism: Pan troglodytes
Source: singleCellBase
Tissue: Brain

Markers, PMID 32424074 (1):
A2M

Cell type: Endothelial cells, Brain
Subtypes: Vascular endothelial cells
Papers: Single-cell-resolution transcriptome map of Human, chimpanzee, bonobo, and macaque brains
